Gene list: Actomyosin contractile ring
Species: Homo sapiens
Database: Enrichr library Jensen COMPARTMENTS
Set type: proteins located in a subcellular compartment
Resource: http://compartments.jensenlab.org/

Genes (134):
ADCY10, ALX1, ANLN, AQP2, ARHGEF11, ARPC1A, ARV1, BAAT, BCAP31, BGLAP, CA10, CA2, CA3, CALB1, CALB2, CALCA, CALM1, CALM2, CALM3, CALR, CARS1, CARS2, CASR, CAV1, CD244,
CDC14A, CDC42, CFL1, CGN, CHKA, CPS1, CWC22, CXADR, CYP27B1, DNM2, ECT2, EVL, F2, FFAR2, FFAR3, FGF23, FLNA, FMN1, FMNL1, GABBR1, GABBR2, GAST, GCM2, GLS, GLS2,
GNA11, GNAQ, GPR84, GPRC6A, GRM1, IVL, KCNJ1, KCNJ10, KCNJ15, KCNJ16, KIF14, KL, LIMA1, LPAR5, LRG1, MAPK14, MAPK3, MC5R, MEN1, MGAM, MID2, MPDZ, MYH2, MYL9, MYLK,
MYLK3, NAGS, NOTCH2NLA, NPSR1, NRG2, OCLN, PIEZO1, PIGN, PLCG1, PLEKHG6, PLK1, PPP1R3B, PPP1R3C, PRKCD, PRR16, PSTPIP1, PTH, PTHLH, PVALB, RAB11B, RACGAP1, RGS4, RHOA, RHOD, RINT1,
RNF19A, ROCK1, ROCK2, SCCPDH, SEPTIN7, SERPINA4, SIDT1, SLC12A1, SLC25A3, SMU1, SPINK1, SPP1, STAMBP, STC1, TAS1R1, TAS1R2, TAS1R3, TJP1, TJP2, TJP3, TMEM63C, TNF, TNFSF11, TRIP10, TRPC1,
TRPC3, TRPV5, VDR, VPS41, WAS, WIPF1, XK, YIPF3, ZNF787
